SK-LMS-1
Homo sapiens, Harmonizome dataset GDSC Cell Line Gene Expression Profiles

Set type: cell line
Association: gene-cell line associations by differential expression of gene across cell lines
Measurement: gene expression by microarray

High expression (106):
- TECPR2 (tectonin beta-propeller repeat containing 2)
- SPANXC (SPANX family member C)
- SMTN (smoothelin)
- UBXN6 (UBX domain protein 6)
- LTBP1 (latent transforming growth factor beta binding protein 1)
- ARHGAP22 (Rho GTPase activating protein 22)
- TRPA1 (transient receptor potential cation channel subfamily A member 1)
- POLR2E (RNA polymerase II, I and III subunit E)
- TMEM53 (transmembrane protein 53)
- TMEM35A (transmembrane protein 35A)
- PEX10 (peroxisomal biogenesis factor 10)
- BLOC1S1 (biogenesis of lysosomal organelles complex 1 subunit 1)
- CAVIN3 (caveolae associated protein 3)
- ANO10 (anoctamin 10)
- ELOVL1 (ELOVL fatty acid elongase 1)
- GPR4 (G protein-coupled receptor 4)
- PTGFR (prostaglandin F receptor)
- COX7A1 (cytochrome c oxidase subunit 7A1)
- DOCK4 (dedicator of cytokinesis 4)
- GDF5 (growth differentiation factor 5)
- UBE2Z (ubiquitin conjugating enzyme E2 Z)
- PGLS (6-phosphogluconolactonase)
- SERPINB7 (serpin family B member 7)
- DRAP1 (DR1 associated protein 1)
- GAS6 (growth arrest specific 6)
- HAS2 (hyaluronan synthase 2)
- SLC14A1 (solute carrier family 14 member 1 (Kidd blood group))
- SPATA20 (spermatogenesis associated 20)
- MMP24 (matrix metallopeptidase 24)
- GMPPB (GDP-mannose pyrophosphorylase B)
- MYCT1 (MYC target 1)
- LY6G5C (lymphocyte antigen 6 family member G5C)
- RNH1 (ribonuclease/angiogenin inhibitor 1)
- ENPP1 (ectonucleotide pyrophosphatase/phosphodiesterase 1)
- DAP (death associated protein)
- HTR1F (5-hydroxytryptamine receptor 1F)
- PIP5K1C (phosphatidylinositol-4-phosphate 5-kinase type 1 gamma)
- ASB1 (ankyrin repeat and SOCS box containing 1)
- SIX2 (SIX homeobox 2)
- TNFSF12 (TNF superfamily member 12)
- PHC2 (polyhomeotic homolog 2)
- GET3 (guided entry of tail-anchored proteins factor 3, ATPase)
- SLC6A7 (solute carrier family 6 member 7)
- FEZ2 (fasciculation and elongation protein zeta 2)
- PAMR1 (peptidase domain containing associated with muscle regeneration 1)
- TMED1 (transmembrane p24 trafficking protein 1)
- PLSCR3 (phospholipid scramblase 3)
- KIF1C (kinesin family member 1C)
- VPS11 (VPS11 core subunit of CORVET and HOPS complexes)
- APOL5 (apolipoprotein L5)
- ARL2 (ARF like GTPase 2)
- TSPAN5 (tetraspanin 5)
- MMP3 (matrix metallopeptidase 3)
- MMP19 (matrix metallopeptidase 19)
- SF3B5 (splicing factor 3b subunit 5)
- CENPB (centromere protein B)
- ITGBL1 (integrin subunit beta like 1)
- TAF6 (TATA-box binding protein associated factor 6)
- HOXA11 (homeobox A11)
- HGS (hepatocyte growth factor-regulated tyrosine kinase substrate)
- RTL8C (retrotransposon Gag like 8C)
- MAP4 (microtubule associated protein 4)
- HGF (hepatocyte growth factor)
- BTBD2 (BTB domain containing 2)
- STX5 (syntaxin 5)
- SERPINB2 (serpin family B member 2)
- DYNC1H1 (dynein cytoplasmic 1 heavy chain 1)
- CLPTM1 (CLPTM1 regulator of GABA type A receptor forward trafficking)
- ATXN7L1 (ataxin 7 like 1)
- EFL1 (elongation factor like GTPase 1)
- PARP3 (poly(ADP-ribose) polymerase family member 3)
- KCNMB3 (potassium calcium-activated channel subfamily M regulatory beta subunit 3)
- TMEM158 (transmembrane protein 158)
- ERMAP (erythroblast membrane associated protein (Scianna blood group))
- FBN2 (fibrillin 2)
- AK5 (adenylate kinase 5)
- FOSL1 (FOS like 1, AP-1 transcription factor subunit)
- SIRT6 (sirtuin 6)
- ADGRF5 (adhesion G protein-coupled receptor F5)
- MSRA (methionine sulfoxide reductase A)
- COL13A1 (collagen type XIII alpha 1 chain)
- MMP1 (matrix metallopeptidase 1)
- AOX1 (aldehyde oxidase 1)
- QTRT1 (queuine tRNA-ribosyltransferase catalytic subunit 1)
- RER1 (retention in endoplasmic reticulum sorting receptor 1)
- ITPKA (inositol-trisphosphate 3-kinase A)
- ILK (integrin linked kinase)
- PPP1R15A (protein phosphatase 1 regulatory subunit 15A)
- TIE1 (tyrosine kinase with immunoglobulin like and EGF like domains 1)
- CAMTA2 (calmodulin binding transcription activator 2)
- AREL1 (apoptosis resistant E3 ubiquitin protein ligase 1)
- HMBS (hydroxymethylbilane synthase)
- TPD52L2 (TPD52 like 2)
- SPHK1 (sphingosine kinase 1)
- EIF6 (eukaryotic translation initiation factor 6)
- CBLB (Cbl proto-oncogene B)
- ARPC4 (actin related protein 2/3 complex subunit 4)
- UBE3B (ubiquitin protein ligase E3B)
- SFRP1 (secreted frizzled related protein 1)
- SCN11A (sodium voltage-gated channel alpha subunit 11)
- SERPIND1 (serpin family D member 1)
- CTDNEP1 (CTD nuclear envelope phosphatase 1)
- CMTR1 (cap methyltransferase 1)
- CEP164 (centrosomal protein 164)
- SNF8 (SNF8 subunit of ESCRT-II)
- DDX10 (DEAD-box helicase 10)

Low expression (88):
- RBM38 (RNA binding motif protein 38)
- CREG1 (cellular repressor of E1A stimulated genes 1)
- TMC6 (transmembrane channel like 6)
- UBE2Q1 (ubiquitin conjugating enzyme E2 Q1)
- NTS (neurotensin)
- NTRK1 (neurotrophic receptor tyrosine kinase 1)
- TAL1 (TAL bHLH transcription factor 1, erythroid differentiation factor)
- TAF5L (TATA-box binding protein associated factor 5 like)
- FBXO22 (F-box protein 22)
- JUP (junction plakoglobin)
- PTP4A3 (protein tyrosine phosphatase 4A3)
- ACTN2 (actinin alpha 2)
- BCOR (BCL6 corepressor)
- OPHN1 (oligophrenin 1)
- SCNM1 (sodium channel modifier 1)
- NUP133 (nucleoporin 133)
- ZC3H11A (zinc finger CCCH-type containing 11A)
- RSPH14 (radial spoke head 14 homolog)
- GP6 (glycoprotein VI platelet)
- KMT5A (lysine methyltransferase 5A)
- FOXK2 (forkhead box K2)
- TIMM17A (translocase of inner mitochondrial membrane 17A)
- ETV7 (ETS variant transcription factor 7)
- UCHL5 (ubiquitin C-terminal hydrolase L5)
- RGS16 (regulator of G protein signaling 16)
- ADGRG3 (adhesion G protein-coupled receptor G3)
- BECN1 (beclin 1)
- DNAJC7 (DnaJ heat shock protein family (Hsp40) member C7)
- PYY (peptide YY)
- CBFA2T3 (CBFA2/RUNX1 partner transcriptional co-repressor 3)
- CDC42SE1 (CDC42 small effector 1)
- CASZ1 (castor zinc finger 1)
- PRKCB (protein kinase C beta)
- NUP160 (nucleoporin 160)
- POLR1F (RNA polymerase I subunit F)
- PCDHGB5 (protocadherin gamma subfamily B, 5)
- PIP5K1A (phosphatidylinositol-4-phosphate 5-kinase type 1 alpha)
- COL11A2 (collagen type XI alpha 2 chain)
- CDK18 (cyclin dependent kinase 18)
- RHO (rhodopsin)
- ERG (ETS transcription factor ERG)
- ETV6 (ETS variant transcription factor 6)
- USP10 (ubiquitin specific peptidase 10)
- CDC73 (cell division cycle 73)
- GDAP1 (ganglioside induced differentiation associated protein 1)
- ISG20L2 (interferon stimulated exonuclease gene 20 like 2)
- PDPR (pyruvate dehydrogenase phosphatase regulatory subunit)
- NIPAL2 (NIPA like domain containing 2)
- TBCE (tubulin folding cofactor E)
- DUSP2 (dual specificity phosphatase 2)
- CLCN5 (Cl-/H+ antiporter 5)
- MGAT4A (alpha-1,3-mannosyl-glycoprotein 4-beta-N-acetylglucosaminyltransferase A)
- CMKLR1 (chemerin chemokine-like receptor 1)
- TIGD6 (tigger transposable element derived 6)
- ZNF623 (zinc finger protein 623)
- PRKCG (protein kinase C gamma)
- ERP44 (endoplasmic reticulum protein 44)
- ADORA1 (adenosine A1 receptor)
- NOX3 (NADPH oxidase 3)
- LUZP2 (leucine zipper protein 2)
- PRM1 (protamine 1)
- RBM26 (RNA binding motif protein 26)
- HLA-DQA1 (major histocompatibility complex, class II, DQ alpha 1)
- GLE1 (GLE1 RNA export mediator)
- CYP3A43 (cytochrome P450 family 3 subfamily A member 43)
- CPLX2 (complexin 2)
- CCNK (cyclin K)
- TSNAX (translin associated factor X)
- CSF2RA (colony stimulating factor 2 receptor subunit alpha)
- NOX1 (NADPH oxidase 1)
- PARP1 (poly(ADP-ribose) polymerase 1)
- SYCP2 (synaptonemal complex protein 2)
- RNF186 (ring finger protein 186)
- ZBED4 (zinc finger BED-type containing 4)
- PLSCR2 (phospholipid scramblase 2)
- RCOR3 (REST corepressor 3)
- CYP1A1 (cytochrome P450 family 1 subfamily A member 1)
- LY6G6C (lymphocyte antigen 6 family member G6C)
- IFNA16 (interferon alpha 16)
- SRP9 (signal recognition particle 9)
- ACF (Asymmetric crying facies (Cayler cardiofacial syndrome))
- ASTN2 (astrotactin 2)
- POU4F1 (POU class 4 homeobox 1)
- ARHGAP45 (Rho GTPase activating protein 45)
- RLN2 (relaxin 2)
- CHRD (chordin)
- SUPT20H (SPT20 homolog, SAGA complex component)
- CLEC1B (C-type lectin domain family 1 member B)
